# regulation of cell septum assembly

Organism: Pseudomonas aeruginosa PAO1
Source: Gene Ontology annotations
Aspect: biological process
Evidence codes: IEA electronic annotation

Any process that modulates the frequency, rate or extent of cell septum assembly.

Genes annotated directly (1):
- minC (septum formation inhibitor): involved in, IEA

Further genes annotated to more specific terms (1):
- minE (cell division topological specificity factor MinE)

Identifier: GO:1901891
Parent terms: is a regulation of cytokinetic process; is a regulation of cellular component biogenesis; is a regulation of cellular component organization
Regulates: regulates cell septum assembly
Child terms with annotated genes: regulation of division septum assembly (1)
